GO term: pyruvate dehydrogenase complex
Species: Bos taurus
Database: Gene Ontology annotations
Description: A multi-enzyme complex that catalyzes the oxidative decarboxylation of pyruvate to form acetyl-CoA. The complex comprises multiple copies of three enzymes referred to as E1, E2 and E3: pyruvate dehydrogenase (E1, which may be a homodimer or a heterotetramer of two alpha and two beta subunits, depending on species), dihydrolipoamide S-acetyltransferase (E2), and dihydrolipoamide dehydrogenase (E3). Additional proteins may also be present.
Identifier: GO:0045254
Synonyms: pyruvate dehydrogenase complex (lipoamide)
Parent terms: is a alpha-ketoacid dehydrogenase complex; is a acetyltransferase complex
Aspect: cellular component
Evidence codes: IBA biological aspect of ancestor; IDA direct assay; IEA electronic annotation; ISS sequence or structural similarity

Genes annotated directly (9):
- DLAT (dihydrolipoamide S-acetyltransferase): part of, IEA
- DLD (dihydrolipoamide dehydrogenase): part of, ISS; IEA
- PDHA1 (pyruvate dehydrogenase E1 subunit alpha 1): part of, ISS; IBA; IEA
- PDHB (pyruvate dehydrogenase E1 subunit beta): part of, ISS; IBA; IEA
- PDHX (pyruvate dehydrogenase complex component X): part of, IEA; IBA
- PDK1 (pyruvate dehydrogenase kinase 1): part of, IEA
- PDK2 (pyruvate dehydrogenase kinase 2): part of, IEA
- PDP1 (pyruvate dehydrogenase phosphatase catalytic subunit 1): part of, IDA PMID:4344895
- PDPR (pyruvate dehydrogenase phosphatase regulatory subunit): part of, IDA PMID:4344895
